Organism: Homo sapiens
Source: miEAA, GO Annotations indirect mature

microRNAs (75):
hsa-miR-4524a-5p, hsa-miR-4668-5p, hsa-miR-4531, hsa-miR-936, hsa-miR-99b-5p, hsa-miR-7703, hsa-miR-4252, hsa-miR-505-3p, hsa-miR-4778-5p, hsa-miR-466, hsa-miR-646, hsa-miR-26a-5p, hsa-miR-3941, hsa-miR-139-3p, hsa-miR-197-3p, hsa-miR-6507-5p, hsa-miR-323a-3p, hsa-miR-19b-3p, hsa-miR-8485, hsa-miR-26b-5p, hsa-miR-513b-3p, hsa-miR-770-5p, hsa-miR-15b-5p, hsa-miR-4801, hsa-miR-340-5p,
hsa-miR-4672, hsa-miR-383-3p, hsa-miR-1270, hsa-miR-19a-3p, hsa-miR-410-3p, hsa-miR-30b-5p, hsa-miR-1226-3p, hsa-miR-30c-5p, hsa-miR-190a-3p, hsa-miR-96-3p, hsa-miR-6838-5p, hsa-miR-4652-3p, hsa-miR-16-5p, hsa-miR-671-5p, hsa-miR-92a-3p, hsa-miR-6074, hsa-miR-193b-3p, hsa-miR-550b-2-5p, hsa-miR-30a-5p, hsa-miR-4712-5p, hsa-miR-1227-3p, hsa-miR-4733-3p, hsa-miR-424-5p, hsa-miR-30e-5p, hsa-miR-6083,
hsa-miR-6832-5p, hsa-miR-4789-3p, hsa-miR-1279, hsa-miR-30d-5p, hsa-miR-766-3p, hsa-miR-548m, hsa-miR-15a-5p, hsa-miR-603, hsa-miR-34a-5p, hsa-miR-25-3p, hsa-miR-508-5p, hsa-miR-503-5p, hsa-miR-195-5p, hsa-miR-4495, hsa-miR-620, hsa-miR-6516-3p, hsa-miR-128-3p, hsa-miR-329-3p, hsa-miR-362-3p, hsa-miR-4731-3p, hsa-miR-186-5p, hsa-miR-24-3p, hsa-miR-4793-3p, hsa-miR-497-5p, hsa-miR-4524b-5p

microRNA set: regulation of mitotic centrosome separation (GO:0046602)
